Relations of Homo sapiens TEAD4 in MSigDB transcription factor motif sets, through Pathway Commons

TEAD4 has its expression controlled by ETS2; FOXA1; FOXO4; MYOG; SRY; STAT5B; TCF3.